# Meier-Gorlin syndrome 8

Organism: Caenorhabditis elegans
Source: Alliance of Genome Resources disease annotations
Evidence codes: IEA electronic annotation

A Meier-Gorlin syndrome that has material basis in compound heterozygous mutation in the MCM5 gene on chromosome 22q12.

Associated genes (1):
- mcm-5 (DNA replication licensing factor mcm-5): implicated via orthology, IEA based on MCM5 (Hsa)

Identifier: DOID:0080255
Synonyms: MCM5-RELATED CONDITION; MGORS8
Parent terms: is a autosomal recessive disease; is a Meier-Gorlin syndrome
